MRI1 (Homo sapiens): relations recorded in MSigDB transcription factor motif sets

MRI1 has its expression controlled by FOXJ1; KLF12; NR1H3; NRF1; SMAD4; SP1; VDR.